# ceramide binding

Organism: Xenopus tropicalis
Source: Gene Ontology annotations
Aspect: molecular function
Evidence codes: IBA biological aspect of ancestor

Binding to a ceramide, a class of lipids composed of sphingosine linked to a fatty acid. Ceramides are a major component of cell membranes.

Genes annotated directly (1):
- cln8 (CLN8, transmembrane ER and ERGIC protein): enables, IBA

Further genes annotated to more specific terms (4):
cptp gltp gltpd2 plekha8

Identifier: GO:0097001
Parent terms: is a sphingolipid binding
Child terms with annotated genes: ceramide 1-phosphate binding (4)
